Organism: Homo sapiens
Source: Enrichr library BioPlex 2017
Set type: proteins that physically interact with the named protein or belong to its complex
Resource: http://bioplex.hms.harvard.edu/

Genes (92):
DSE MICU1 FGFR1 D2HGDH ATP2B2 ABHD17B KIDINS220 TUBA1A DIPK1A MAN1B1 VANGL2 TMUB2 MTNAP1 ITPRIP VPS51 EXT1 TUBGCP3 INTS4 TARBP1 GOLGA5 KIRREL1 DPY19L1 SLC25A16 COLEC12 ALG8
ALG2 GRAMD1A MYO19 ATP13A2 POLE2 WDFY3 ABCA3 RABGAP1 PNPLA6 NLRX1 SLC25A14 ARFGEF2 AP3M1 FASTKD4 EXTL3 FAM8A1 SLC25A23 PLAA ENTREP3 ACVR2B GOLIM4 ATP8B2 RPTOR SGK3 LTN1
SLC25A6 TSC2 B3GNT2 SLC25A30 SREBF2 RUFY1 VPS52 MFAP3 TRPM4 HUS1 INTS7 MELK DSTYK TMTC4 C3orf52 PDE3B SLC12A6 CXCR4 FAM20B ZRANB3 HEATR6 PIGA PI4KA NF1 XPR1
ERBB2 LGR4 ENTPD4 MANEA TUBB3 CYBC1 TUBA4A SLC30A5 RIPK4 ATL2 TIMM29 ADCY3 INTS5 SLC25A25 VPS50 POMK HELLS

Set: CD79B
